Organism: Mus musculus
Source: MSigDB 2026.2.Mm, Mammalian Phenotype Ontology

Members (310):
Acan, Actb, Actg1, Adgrv1, Alg10, Ankrd6, Anp32b, Ap1g1, Ap3d1, Apoe, Arb2a, Atf2, Atg4b, Atg5, Atoh1, Atp2b2, Atp6v0a4, Atp6v1b1, Atp8b1, Baiap2l2, Barhl1, Bbs1, Bbs4, Bdnf, Bloc1s5,
Bloc1s6, Bmp4, Bmp7, Bsn, Cachd1, Cacna1d, Cacng2, Calca, Casp3, Cc2d2a, Cdc14a, Cdh23, Cdkn1b, Cdkn2d, Ceacam16, Celsr1, Cert1, Chd7, Chrd, Chrna10, Chrna9, Cib2, Cib3, Cldn11, Cldn14,
Cldn9, Clic5, Clrn1, Clrn2, Cmah, Cobl, Col11a1, Col11a2, Col4a3, Col9a1, Crmp1, Cyba, Cys1, Dchs1, Dlx5, Duox2, Dusp6, Dvl3, Ednrb, Efnb2, Elmod1, Elmod3, Emx2, Enpp1, Eps8,
Eps8l2, Ercc1, Ercc6, Ercc8, Espn, Espnl, Esr2, Eya1, Fas, Fat4, Fbxo2, Fgf10, Fgf20, Fgf3, Fgf9, Fgfr1, Fgfr2, Fgfr3, Fign, Foxi1, Foxi3, Fscn2, Fuz, Fzd4, Gabra5,
Gabrb2, Gabrb3, Gas1, Gas2, Gata3, Gbx2, Gfi1, Gjb6, Gli3, Gpsm2, Gpx1, Grid1, Grxcr1, Grxcr2, Gsdme, H13, Hes1, Hes5, Hgf, Hmgxb3, Hmx2, Hmx3, Hoxa1, Hoxa2, Hoxb2,
Hpn, Hr, Hspg2, Ids, Idua, Ift56, Ift88, Igf1, Igf1r, Ildr1, Insc, Itga8, Jag1, Jag2, Kcne1, Kcnj10, Kcnma1, Kcnq1, Kcnq4, Kit, Klc2, Klhl18, Kmt2d, Lama2, Ldhb,
Lhfpl5, Lmo4, Lmx1a, Loxhd1, Lrig3, Lrp2, Lrp6, Lrrn1, Mafb, Man2b1, Map3k1, Marveld2, Mcoln3, Mctp1, Memo1, Mif, Mir96, Mitf, Mkks, Mks1, Morc2a, Mpv17, Mpzl2, Msrb3, Myo15a,
Myo3a, Myo3b, Myo6, Myo7a, Naglu, Ndp, Nfix, Nfkb1, Ngfr, Nog, Notch1, Nox3, Noxo1, Nptn, Nr2f1, Nr4a3, Ntn1, Ntrk2, Ntrk3, Oc90, Ocm, Osbpl2, Otoa, Otof, Otog,
Otop1, Otos, Otx1, P2rx2, Pax2, Pax3, Pax8, Pcdh15, Pdzd7, Phex, Pjvk, Pknox2, Pls1, Plscr5, Polg, Pou1f1, Pou3f4, Pou4f3, Ppip5k2, Prickle1, Prps1, Prrx1, Psap, Psph, Ptk7,
Ptpn11, Ptprq, Rala, Rdx, Rest, Ripor2, Ror1, Ror2, Rpgrip1l, Rpl38, Rubie, S1pr2, Scarb2, Scrib, Scube3, Sec24b, Sfswap, Shh, Six1, Slc12a2, Slc12a6, Slc12a7, Slc17a8, Slc19a2, Slc1a3,
Slc25a13, Slc26a4, Slc26a5, Slc30a4, Slc44a2, Slc4a11, Slc4a7, Slc7a14, Slc7a8, Slitrk6, Smg9, Smpx, Sobp, Sod1, Sox10, Sox2, Sox9, Spry2, Srrm4, Stk32a, Strc, Sun1, Syne4, Synj2, Tbx1,
Tbx10, Tecta, Tectb, Tgfb2, Thra, Thrb, Tmc1, Tmem43, Tmem63b, Tmie, Tmprss3, Tmtc4, Tnfrsf11b, Tomt, Tpo, Tprn, Traf6, Triobp, Tshr, Tspan12, Tub, Tubb4b, Tyrp1, Ucn, Ush1c,
Ush1g, Ush2a, Usp53, Vangl1, Vangl2, Wbp2, Wdpcp, Wfs1, Whrn, Zeb1

Gene set: MP_ABNORMAL_INNER_EAR_MORPHOLOGY
any structural anomaly of any components of the labyrinth, including the semicircular canals, vestibule and cochlea
Exact source: MP:0000026
